Organism: Rattus norvegicus
Source: Rat Genome Database disease ontology annotations
Evidence codes: ISO sequence orthology

Genes annotated directly (1):
- Tmem43 (transmembrane protein 43): ISO from OMIM; ISO from ClinVar PMID:18230648

Disease: autosomal dominant Emery-Dreifuss muscular dystrophy 7
An Emery-Dreifuss muscular dystrophy that has material basis in an autosomal dominant mutation of the TMEM43 gene on chromosome 3p25.1.
Identifier: DOID:0070252
Synonyms: EDMD7; Emery-Dreifuss muscular dystrophy 7, AD
Parent terms: is a autosomal dominant disease; is a Emery-Dreifuss muscular dystrophy
